Transcription factor: ZNF843 (zinc finger protein 843)
Species: Homo sapiens
Database: ChEA3 tissue library, breast
Content: genes co-expressed with the factor in samples of this tissue

Co-expressed genes (300):
HMGB1P39, SCIMP, RFTN2, AC019109.1, ZNF583, IZUMO2, ZBTB8B, RYR3, RP1-34L19.1, FAM90A24, EBPL, SLC60A2, OR7D2, AC025335.1, TLL2, COQ6, TNFRSF9, ARHGAP42P5, USP17L11, CFAP68, MTND2P12, FRMPD3, RP11-597D13.7, ARHGAP42P4, NICN1,
USP17L6P, LILRA5, ASB18, USP17L9P, MAP1LC3C, SUN3, GLB1L, POLR3K, USP17L7, ANXA13, RUNX3, LRRC37A5P, USP17L2, BST1, MST1L, MTCO1P25, APOBEC3D, UGT3A1, USP17L14P, CH17-60O17.11, IGHVII-44-2D, AC005154.7, ZNF835, RP11-432M8.5, BRDT,
USP17L15, ZNF660, ZNF620, AP4S1, RP11-362I1.2, FRMPD2, PRR23C, SLC35F4, CTC-360J11.7, USP17L8, MROH8, TMEM238L, HOGA1, ZNF345, EIF4E1B, RP11-485B17.10, ZIK1P1, RP11-687F6.4, DUX4L32, RASGRP4, RPS6P20, RP11-811I15.1, CTBP2P4, RP11-321E2.2, MRLN,
PSORS1C1, LRRC74A, SPMIP8, TRMT10B, ZNF726, CTD-2651B20.5, TUBB1P1, CTD-2006C1.13, OR7E111P, AGMO, AC017081.2, MYL10, ZFP37, RP11-191H23.1, AC110926.4, IDO2, AS3MT, HMGB3P2, FAM90A4P, AICDA, PNPLA1, CCNB3P1, AADACL3, NKX2-4, RP3-422G23.4,
USP17L16P, FRMPD2B, SYT15, RP11-61K20.1, ZNF716, STRADBP1, RP11-46D6.4, FAM161A, RP11-301G19.2, FAM90A2P, XRCC6P5, RP11-567B20.1, POLR3GP2, SPEM2, OR10AA1P, FAM90A22, AK6P1, SPEM1, RP11-46P12.1, CTD-2037K23.1, OR2AQ1P, TRMT9B, LL22NC03-84E4.11, RP11-46D6.5, AC018735.1,
RP11-537H15.4, IFNWP4, RP11-23B5.2, GSTA11P, RP11-56P9.6, IGHEP1, RP11-344A7.1, RP11-446H18.1, HIGD1AP17, FTLP6, KRT18P38, ABCB5, RP11-72M10.4, SPZ1, SLC27A5, RP11-250H24.6, RP11-384D10.1, CLEC4GP1, CTD-2530H12.5, POU4F3, PSORS1C2, TUBB8P11, RPL7P22, RNF125, OR13K1P,
SAPCD2P3, RP11-211A18.1, SLC24A4, OR5BJ1P, OR7E155P, DUSP28, ZNF383, RP11-586E1.1, MTCP1, THSD7B, RP11-111M22.2, CRIPTO, EFHC1, MSS51, MADCAM1, RP11-393N4.1, L1TD1, RP1-95L4.3, VNN3P, RP11-81B10.2, CPNE6, CA14, RP11-272G22.3, RP11-266L9.1, BNIP3P28,
LRTOMT, CFL1P1, CTD-2126E3.5, TUBB4AP1, RPL7P12, ASPA, ABC7-42404400C24.1, SLC17A4, RPS12P21, ZNF554, C5orf47, TRIL, LRRTM4, CEP19, ART4, TMEM72, DRAXIN, SLC1A7, AP000721.4, NEXMIF, SLC13A3, NLRP12, PPIL3, APOC1P1, HSPE1P10,
PRPF38AP1, ERG, OR4C48P, AC111200.2, ARPIN, HOATZ, ZNF543, LCE1A, TP53TG5, PRELID3A, TMEM239, ZNF713, RP11-640M9.4, SLC44A3-AS1, ZNF826P, TAF3, PSMB3P2, SLC26A8, SMCO4, PKNOX1, CPQ, CH17-13I23.2, USP17L17, HSPA12A, BSND,
NKAIN3, PFN1P12, TMUB2, RP11-339B9.1, FBXO36, CRX, RP11-622O11.5, AIRE, CHST5, RP11-124D2.7, OXCT2, CEACAM20, IL10, HCAR2, IL12RB1, HYKK, NMNAT1, ZNF556, LRRC57, ZIM3, CTD-2521M24.4, ATP1A4, ZNF566, WFDC3, TMEM132B,
PRDM7, CA5A, BRCC3P1, TUBB8P10, FAM153B, AC010886.2, DHODH, RPL21P104, DENND2A, TLCD3B, OTUD4P1, C2orf92, TUBB3P1, FAM90A12, FGF22, MORN3, FAM221B, RP11-59E19.3, FCRL2, RP11-266I3.1, ZNF90, NF1P6, RP11-365F18.3, KB-1027C11.4, LRRC2,
UQCRHL, SYT6, AKAP5, GJB6, ZNF737, RP11-2I17.1, STX1A, MST1P2, KYNUP2, SLC25A34, LINC01347, RP11-432M8.9, RP1-296G17.3, ZNF684, VSX1, IGKV1OR1-1, SCAI, RP11-169L17.3, LY6G5B, RP11-1281K21.3, GPR82, AC005086.2, POMGNT1, RASGRP3, AP005901.1
